Organism: Homo sapiens
Source: ChEA3, GTEx co-expression library
Content: the 300 genes whose expression follows the factor's most closely across GTEx samples

Co-expressed genes (300):
DDX25, FAM181A, ANKRD30BL, KLHDC9, GPR137, PDXK, LRTOMT, FBXO15, GLIPR1L2, LRRC27, PRR19, CETN3, HORMAD2, LINC02475, FAM229B, SHCBP1L, MORN2, LRRC73, NME5, ABCA17P, LINC01206, SPATA22, TSNAXIP1, SLC9C2, TTC21A,
SYCE1, ADAM2, FKBP6, FAM225A, DRC10, TKTL2, DAW1, LINC00837, MARCHF11, RBMXL2, TDRD5, ANKRD45, SLC25A31, SRSF12, C1orf94, NUP210L, ZMYND12, PIWIL1, ZPBP2, AMZ2, STKLD1, C5orf47, REXO5, MYADML, LIN28B,
TERB2, DDX4, POM121L2, COPRS, DRC2, ODAD4, TCAM1P, EFCAB5, DMRTB1, SRPK2, TUBA3C, HSF5, DPCD, MFF, EXD1, WDR87, LINC00661, DNAAF8, CCDC157, SPATA8, LDHC, STK31, CFAP99, GRK4, KRABD1,
SYNGR4, IFT122, BAP1, CCDC136, SLC9B1, RBM46, SAMD15, CCDC158, ZPBP, HDGFL1, OSCP1, CCNA1, LINC01015, RNF17, DPY19L2P2, DNAJC5G, LRWD1, TMEM225B, MAEL, MOV10L1, TERB1, DRC5, TMPRSS12, HSF2BP, BSN-DT,
TEX14, PPP1R42, LINC01838, ADAD2, PRPS1L1, PHF7, CATSPERE, ZNF571-AS1, CCNY, SPAG6, DYNLRB2, CFAP184, SPATA33, SPINK2, YBX2, USP29, CFAP206, PRRC2A, ANKRD7, SLCO6A1, SSX2IP, CFAP53, SPDYA, BRDT, KLHDC3,
KRT18P55, LINC02901, KCTD19, MGAT4D, GSTM3, AGBL5, ZMYND10, SPA17, BOLL, PSMA8, ANKRD19P, DYDC1, SLC25A3P1, C16orf96, NDUFAF3, ACRBP, CCDC87, ASZ1, RETREG2, LEF1-AS1, MEIG1, TSGA10, PABPC3, PPP3R2, KDM4D,
C1orf167, CATSPERG, PFN4, CCT6B, DNAH8, LIAT1, ADAM18, LINC00905, TBPL1, TBL2, GAS2L1P2, CCDC42, SYCE3, MORC2-AS1, EFCAB6, HORMAD1, PCSK4, SPATA17, TESMIN, DMRTC2, MAJIN, C9orf43, TPTE2, TPD52L3, RIBC2,
COX8C, CCDC172, REDIC1, FAM225B, ZNF541, ADAM30, IFT88, SYCP3, LINC00904, KASH5, TCP10L3, RUVBL2, EID3, IZUMO4, LDHAL6B, PCYT2, LINC01606, LINC02318, C9orf57, LINC00930, DSCR8, SEPTIN12, RPL10L, ACR, MROH2B,
PAPOLB, CATSPERD, DEUP1, RAB11FIP5, DRC7, RNF32, ZFHX2, RNF113B, TBC1D26, CCDC62, KIF9, TTLL13, GLB1L, PIH1D2, IQUB, LRRIQ3, MEIOC, AURKC, WDR62, MEIOB, LRRC36, MEA1, TTC29, FAM228A, CCDC34,
ACRV1, ROPN1, LINC00567, CHCT1, STPG1, TMEM191A, SPACA9, FAM186B, DNAI7, COX6B2, UBE2L5, MARCHF10, RSPH6A, LCA5L, BTG4, ARMC3, ADAM32, FAR2P1, CATSPERT, REC114, LINC00879, SPACA1, PDHA2, FANK1, DNM1P46,
SOX30, LINC02076, LINC01664, GGA1, CALR3, TCP10L, SAYSD1, DAZL, SPATA4, IL13, CETN1, ADAD1, ELP5, COX7B2, MYCBPAP, GK2, GKAP1, NEK4, MORC1, ODF2, ZC2HC1C, C16orf95, PPP1R2B, AXDND1, SMC1B,
BOD1L2, PPM1G, DCC, ERICH6, POTEC, SRRM2-AS1, WDR93, SPMIP6, SPATA16, KIF24, TCFL5, ABHD1, RPL39L, GTSF1, TRIM36, TUBB4B, TMEM232, PRKACG, TULP2, CCDC181, NRAV, DUSP15, C16orf90, OPN5, SMKR1

Transcription factor: RFX4 (regulatory factor X4)
